Organism: Rattus norvegicus
Source: Gene Ontology annotations
Aspect: biological process
Evidence codes: IMP mutant phenotype; TAS traceable author statement

Genes annotated directly (2):
- Ccl2 (C-C motif chemokine ligand 2): involved in, TAS PMID:12540607
- Ptger4 (prostaglandin E receptor 4): involved in, IMP PMID:8679543

GO term: chemokinesis
A response by a motile cell to a soluble chemical that involves an increase or decrease in speed (positive or negative orthokinesis) or of frequency of movement or a change in the frequency or magnitude of turning behavior (klinokinesis).
Identifier: GO:0042466
Parent terms: is a kinesis
